# cellular response to tumor cell (GO:0071228)

Organism: Mus musculus
Source: miEAA, GO Annotations indirect mature

microRNAs (13):
- mmu-miR-139-5p
- mmu-miR-146a-3p
- mmu-miR-146a-5p
- mmu-miR-146b-5p
- mmu-miR-149-5p
- mmu-miR-15a-5p
- mmu-miR-17-3p
- mmu-miR-19b-3p
- mmu-miR-301b-3p
- mmu-miR-34a-3p
- mmu-miR-34a-5p
- mmu-miR-34c-5p
- mmu-miR-380-3p
